Organism: Homo sapiens
Source: Gene Ontology annotations
Aspect: biological process
Evidence codes: IBA biological aspect of ancestor; IDA direct assay; IEA electronic annotation; TAS traceable author statement

Genes annotated directly (4):
- GAD1 (glutamate decarboxylase 1): involved in, TAS PMID:10671565
- GLUD1 (glutamate dehydrogenase 1): involved in, IDA PMID:11032875; IDA PMID:6121377; IBA; IEA
- GLUD2 (glutamate dehydrogenase 2): involved in, IDA PMID:11032875; IBA; IEA
- GLUL (glutamate-ammonia ligase): involved in, TAS PMID:21757002

Genes annotated directly: involved in, IEA (6):
ALDH18A1, OAT, PYCR1, PYCR2, RIMKLA, RIMKLB

GO term: L-glutamate catabolic process
The chemical reactions and pathways resulting in the breakdown of L-glutamate.
Identifier: GO:0006538
Synonyms: glutamate breakdown; glutamate catabolism; glutamate degradation; glutamic acid catabolic process; glutamic acid catabolism
Parent terms: is a glutamate metabolic process; is a amino acid catabolic process; is a dicarboxylic acid catabolic process; is a proteinogenic amino acid catabolic process
